Kinase: DYRK1B (dual specificity tyrosine phosphorylation regulated kinase 1B)
Species: Homo sapiens
Database: KEA3, ARCHS4.coexp library
Content: genes co-expressed with the kinase across public RNA-seq samples

Co-expressed genes (300):
ABLIM2, ABRA, ACHE, ACO2, ACSBG2, ACTA1, ACTN2, ACTN3, ADPRHL1, ADSS1, AGL, AGPAT4, AK1, AKAP1, AKT2, ALPK3, AMPD1, ANKRD2, ANKRD23, AP2A1, APOBEC2, ART1, ASB10, ASB11, ASB12,
ASB2, ATP2A1, ATP2A2, BIN1, BNIP3P29, BPIFA3, BRPF1, CA3, CABS1, CACNA1S, CACNG1, CACNG6, CALML6, CAMTA2, CAND2, CAP2, CAPN3, CARM1, CASQ1, CAV3, CAVIN4, CCDC188, CENPVL1, CIMAP1D, CIMIP2B,
CKM, CKMT2, CLCN1, CLIC5, CMYA5, COQ8A, CORO6, COX6A2, COX7A1, CPT1B, CPTP, CRAT, CRIP1, CSNK1G2, CSRP3, CTDNEP1, DCAF6, DDIT4L, DES, DHRS7C, DNAJC4, DNASE1L1, DNM2, DUSP13B, DUSP26,
DUSP29, DVL1, EEF1A2, EHBP1L1, EI24P1, ENO3, ESRRA, FAM187B, FBP2, FBRS, FBXO40, FBXW5, FHL1, FHL3, FITM1, FNDC5, FSCB, FXYD1, FYCO1, GAMT, GARIN1B, GARIN3, GARIN5B, GARIN6, GOLGA6B,
GOLGA6D, GOLGA6L10, GOLGA6L2, GOLGA6L22, GOLGA6L5P, GOLGA6L7, GPD1L, GTF2IP20, GYS1, HJV, HLA-F, HOMER2P2, HRC, HSPB6, HSPB7, IDI2, JPH1, JPH2, KBTBD12, KBTBD13, KCNJ12, KIF1C, KLHL31, KLHL38, KLHL40,
KLHL41, LBX1, LDB3, LMOD2, LRRC14B, LRRC2, LRRC20, LRRC30, LRRC39, MACROD1, MAP7D1, MAPK12, MAST2, MB, MED25, MFN2, MIB2, MROH5, MS4A14, MSS51, MUSTN1, MYADML2, MYBPC1, MYBPC2, MYF6,
MYH1, MYH2, MYH7, MYH7B, MYL1, MYL11, MYL2, MYL3, MYLK2, MYO18A, MYO18B, MYOM1, MYOM2, MYOM3, MYOT, MYOZ1, MYOZ3, MYPN, NEB, NECAB3, NFE2L1, NFIX, NMRK2, NRAP, NT5C1A,
OBSCN, OGDH, PACSIN3, PADI2, PCSK4, PDE4DIP, PDLIM3, PEBP4, PERM1, PFKFB1, PFKM, PGAM2, PGM1, PHKA1, PINK1, PKIA, PLPP7, PPP1R12C, PPP1R1A, PPP1R3A, PPP1R3C, PRKACA, PRKAG3, PRNT, PROB1,
PRPF19, PRR30, PTP4A3, PYGM, RAD23A, RASA4B, RBM24, RERE, REXO1, RGS22, RNF123, RPL3L, RPL7P28, RPL7P3, RTN2, RYR1, S100A1, SCN1B, SCN4A, SEMA6C, SGCA, SGCG, SH3BGR, SHISA4, SLC25A4,
SLC7A5P1, SLN, SMCO1, SMCP, SMKR1, SMPX, SMTNL1, SMTNL2, SMYD1, SNTA1, SORBS3, SPATA3, SPATA31A1, SPATA31D5P, SPATA31F1, SPEG, SPEM1, SPPL2C, SRL, SRPK3, SRRM5, STAC3, STK11, STPG3, STYXL2,
SVIL, SYNM, SYNPO, SYNPO2L, SYPL2, TACC2, TBC1D3B, TBX1, TCAP, TCEA3, TCP11, TESK1, TMEM38A, TMEM52, TMOD4, TNNC1, TNNC2, TNNI1, TNNI2, TNNT1, TNNT3, TPD52L3, TPM2, TPPP2, TRDN,
TRIM54, TRIM63, TSSK1B, TSSK2, TSSK6, TTN, TXLNB, TXNDC2, UBQLN3, UBQLNL, UCP3, UNC45B, USP13, VGLL2, VN1R32P, WDTC1, XIRP2, YBX3, YIPF7, ZBTB47, ZCCHC13, ZCWPW2, ZDHHC19, ZNF358, ZNF865
